microRNA set: meiotic spindle (GO:0072687)
Species: Homo sapiens
Database: miEAA, GO Annotations indirect mature

microRNAs (29):
hsa-miR-3162-3p, hsa-miR-7156-3p, hsa-miR-5003-5p, hsa-miR-4253, hsa-miR-6749-3p, hsa-miR-141-5p, hsa-miR-4691-5p, hsa-miR-26b-5p, hsa-miR-3185, hsa-miR-4478, hsa-miR-5690, hsa-miR-21-5p, hsa-miR-151a-3p, hsa-miR-214-5p, hsa-miR-6862-5p, hsa-miR-215-5p, hsa-miR-7977, hsa-miR-486-3p, hsa-miR-6792-3p, hsa-miR-6514-3p, hsa-miR-192-5p, hsa-miR-877-3p, hsa-miR-5680, hsa-miR-6811-3p, hsa-miR-193b-3p,
hsa-miR-8088, hsa-miR-7-5p, hsa-miR-8060, hsa-miR-3929
